Organism: Danio rerio
Source: Gene Ontology annotations
Aspect: cellular component
Evidence codes: IBA biological aspect of ancestor; IEA electronic annotation; ISS sequence or structural similarity

Genes annotated directly (4):
- chd8 (chromodomain helicase DNA binding protein 8): part of, ISS; IBA; IEA
- phf20a (PHD finger protein 20, a): part of, IBA
- phf20b (PHD finger protein 20, b): part of, IBA
- tex10 (testis expressed 10): part of, ISS; IBA

Genes annotated directly: part of, ISS (5):
ruvbl2, max, ruvbl1, rnf2, prpf31

GO term: MLL1 complex
A protein complex that can methylate lysine-4 of histone H3. MLL1/MLL is the catalytic methyltransferase subunit, and the complex also contains the core components ASH2L, HCFC1/HCF1 WDR5 and RBBP5.
Identifier: GO:0071339
Parent terms: is a MLL1/2 complex
